Organism: Homo sapiens
Source: DisGeNET, curated associations
Class: Neoplastic Process

Associated genes (5):
- CDKN2A (cyclin dependent kinase inhibitor 2A): score 0.30; CTD; 1 papers
- NF1 (neurofibromin 1): score 0.30; CTD; 2 papers
- EED (embryonic ectoderm development): score 0.30; CTD; 1 papers
- SUZ12 (SUZ12 polycomb repressive complex 2 subunit): score 0.30; CTD; 2 papers
- FOXR2 (forkhead box R2): score 0.30; CTD; 1 papers

Disease: Perineurioma
UMLS: C0751691
